Organism: Bos taurus
Source: Gene Ontology annotations
Aspect: biological process
Evidence codes: IEA electronic annotation

Genes annotated directly (1):
- EP300 (E1A binding protein p300): involved in, IEA

Further genes annotated to more specific terms (5):
A0AAA9SBU1 DEAF1 F1MNY9 HTR1A MAPK8IP2

GO term: behavioral defense response
A behavioral response seeking to protect an organism from an perceived external threat to that organism.
Identifier: GO:0002209
Synonyms: behavioural defense response
Parent terms: is a defense response; is a behavior
Child terms with annotated genes: behavioral fear response (5)
